microRNA set: PGR
Species: Homo sapiens
Database: miEAA, TransmiR Transcription factors precursor

microRNAs (317):
hsa-mir-1180 hsa-mir-3978 hsa-mir-653 hsa-mir-4519 hsa-mir-7976 hsa-mir-28 hsa-mir-6742 hsa-mir-4296 hsa-mir-6853 hsa-mir-6887 hsa-mir-4715 hsa-mir-3177 hsa-mir-6827 hsa-mir-4797 hsa-mir-6726 hsa-mir-1185-1 hsa-mir-4654 hsa-mir-3135b hsa-mir-335 hsa-mir-2116 hsa-mir-4492 hsa-mir-499a hsa-mir-2114 hsa-mir-135b hsa-mir-153-1
hsa-mir-582 hsa-mir-3936 hsa-mir-1282 hsa-mir-7851 hsa-mir-11401 hsa-mir-3165 hsa-mir-181b-1 hsa-mir-3652 hsa-mir-95 hsa-mir-4760 hsa-mir-3658 hsa-mir-5690 hsa-mir-30c-1 hsa-mir-587 hsa-mir-4669 hsa-mir-6810 hsa-mir-6124 hsa-mir-4526 hsa-mir-6529 hsa-mir-4721 hsa-mir-3935 hsa-mir-6079 hsa-mir-922 hsa-mir-921 hsa-mir-6757
hsa-mir-646 hsa-mir-21 hsa-mir-4530 hsa-mir-570 hsa-mir-6846 hsa-mir-3127 hsa-mir-4506 hsa-mir-3678 hsa-mir-625 hsa-mir-5194 hsa-mir-5703 hsa-mir-640 hsa-mir-563 hsa-mir-5009 hsa-mir-4304 hsa-mir-934 hsa-mir-5087 hsa-mir-4499 hsa-mir-6515 hsa-mir-203b hsa-mir-6762 hsa-mir-3174 hsa-mir-595 hsa-mir-3944 hsa-mir-1185-2
hsa-mir-649 hsa-mir-3605 hsa-mir-6784 hsa-mir-10522 hsa-mir-6813 hsa-mir-3188 hsa-mir-6738 hsa-mir-6843 hsa-mir-6842 hsa-mir-4513 hsa-mir-6775 hsa-mir-612 hsa-mir-6854 hsa-mir-4521 hsa-mir-615 hsa-mir-4712 hsa-mir-3202-2 hsa-mir-655 hsa-mir-320b-1 hsa-mir-301a hsa-mir-3150a hsa-mir-8072 hsa-mir-4505 hsa-mir-9898 hsa-mir-4469
hsa-mir-6806 hsa-mir-6728 hsa-mir-548ah hsa-mir-6730 hsa-mir-4321 hsa-mir-6721 hsa-mir-6514 hsa-mir-1178 hsa-mir-6773 hsa-mir-345 hsa-mir-7112 hsa-mir-4645 hsa-mir-6830 hsa-mir-4522 hsa-mir-6777 hsa-mir-6787 hsa-mir-1294 hsa-mir-3194 hsa-mir-539 hsa-mir-4251 hsa-mir-3126 hsa-mir-589 hsa-mir-3684 hsa-mir-1261 hsa-mir-4755
hsa-mir-6829 hsa-mir-30a hsa-mir-3621 hsa-mir-92b hsa-mir-6129 hsa-mir-5696 hsa-mir-550b-1 hsa-mir-550b-2 hsa-mir-3122 hsa-mir-12117 hsa-mir-4485 hsa-mir-4789 hsa-mir-4256 hsa-mir-3189 hsa-mir-4472-2 hsa-mir-1910 hsa-mir-6510 hsa-mir-7159 hsa-mir-4638 hsa-mir-3675 hsa-mir-4477b hsa-mir-29b-2 hsa-mir-29b-1 hsa-mir-3121 hsa-mir-340
hsa-mir-4762 hsa-mir-605 hsa-mir-24-2 hsa-mir-487b hsa-mir-30e hsa-mir-12136 hsa-mir-5687 hsa-mir-3173 hsa-mir-1825 hsa-mir-4429 hsa-mir-320e hsa-mir-642a hsa-mir-5003 hsa-mir-184 hsa-mir-6811 hsa-mir-548z hsa-mir-1184-1 hsa-mir-4714 hsa-mir-4648 hsa-mir-4666a hsa-mir-4761 hsa-mir-7155 hsa-mir-203a hsa-mir-4504 hsa-mir-6820
hsa-mir-425 hsa-mir-4328 hsa-mir-4690 hsa-mir-4450 hsa-mir-3150b hsa-mir-29a hsa-mir-3134 hsa-mir-1469 hsa-mir-4477a hsa-mir-4322 hsa-mir-1251 hsa-mir-5093 hsa-mir-548j hsa-mir-4667 hsa-mir-3138 hsa-mir-3163 hsa-mir-191 hsa-mir-10393 hsa-mir-5694 hsa-mir-30c-2 hsa-mir-6512 hsa-mir-489 hsa-mir-4529 hsa-mir-6081 hsa-mir-33b
hsa-mir-193a hsa-mir-4534 hsa-mir-548e hsa-mir-4726 hsa-mir-365b hsa-mir-153-2 hsa-mir-711 hsa-mir-7850 hsa-mir-620 hsa-mir-3942 hsa-mir-5692b hsa-mir-7845 hsa-mir-5197 hsa-mir-6894 hsa-mir-6798 hsa-mir-4640 hsa-mir-5094 hsa-mir-6874 hsa-mir-9902-2 hsa-mir-6769a hsa-mir-27a hsa-mir-629 hsa-mir-219b hsa-mir-6879 hsa-mir-1287
hsa-mir-365a hsa-mir-9902-1 hsa-mir-7703 hsa-mir-6745 hsa-mir-583 hsa-mir-3139 hsa-mir-3175 hsa-mir-4799 hsa-mir-378h hsa-mir-12122 hsa-mir-4259 hsa-mir-5707 hsa-mir-2117 hsa-mir-23a hsa-mir-6872 hsa-mir-4695 hsa-mir-4655 hsa-mir-944 hsa-mir-6815 hsa-mir-550a-1 hsa-mir-6801 hsa-mir-486-1 hsa-mir-6863 hsa-mir-6075 hsa-mir-550a-2
hsa-mir-5580 hsa-mir-6883 hsa-mir-6506 hsa-mir-4999 hsa-mir-548ap hsa-mir-6513 hsa-mir-6737 hsa-mir-6852 hsa-mir-4514 hsa-mir-6732 hsa-mir-544a hsa-mir-6833 hsa-mir-3692 hsa-mir-1203 hsa-mir-2355 hsa-mir-6867 hsa-mir-760 hsa-mir-339 hsa-mir-6870 hsa-mir-3659 hsa-mir-29c hsa-mir-548s hsa-mir-6734 hsa-mir-1304 hsa-mir-375
hsa-mir-3929 hsa-mir-5684 hsa-mir-486-2 hsa-mir-6799 hsa-mir-4495 hsa-mir-623 hsa-mir-3615 hsa-mir-1302-4 hsa-let-7i hsa-mir-381 hsa-mir-1266 hsa-mir-3620 hsa-mir-6764 hsa-mir-7853 hsa-mir-4258 hsa-mir-6895 hsa-mir-7109 hsa-mir-548v hsa-mir-4458 hsa-mir-101-2 hsa-mir-8059 hsa-mir-3128 hsa-mir-6751 hsa-mir-3133 hsa-mir-4725
hsa-mir-3164 hsa-mir-130a hsa-mir-4756 hsa-mir-4729 hsa-mir-4651 hsa-mir-548am hsa-mir-3074 hsa-mir-6844 hsa-mir-4739 hsa-mir-454 hsa-mir-4457 hsa-mir-2278 hsa-mir-661 hsa-mir-5700 hsa-mir-6766 hsa-mir-889 hsa-mir-181a-1
